Organism: Homo sapiens
Source: miEAA, GO Annotations indirect mature

microRNAs (126):
- hsa-miR-106a-5p
- hsa-miR-106b-5p
- hsa-miR-1200
- hsa-miR-1224-3p
- hsa-miR-1246
- hsa-miR-128-3p
- hsa-miR-1285-3p
- hsa-miR-129-5p
- hsa-miR-1290
- hsa-miR-1304-3p
- hsa-miR-1321
- hsa-miR-134-5p
- hsa-miR-135a-3p
- hsa-miR-143-3p
- hsa-miR-155-5p
- hsa-miR-17-5p
- hsa-miR-1910-3p
- hsa-miR-196a-3p
- hsa-miR-20a-5p
- hsa-miR-20b-5p
- hsa-miR-212-5p
- hsa-miR-216a-3p
- hsa-miR-216a-5p
- hsa-miR-2467-3p
- hsa-miR-3065-5p
- hsa-miR-3118
- hsa-miR-3120-5p
- hsa-miR-3133
- hsa-miR-3136-5p
- hsa-miR-3162-5p
- hsa-miR-3164
- hsa-miR-3167
- hsa-miR-3185
- hsa-miR-3187-5p
- hsa-miR-3199
- hsa-miR-345-5p
- hsa-miR-34a-5p
- hsa-miR-34b-3p
- hsa-miR-3609
- hsa-miR-3611
- hsa-miR-3612
- hsa-miR-3614-5p
- hsa-miR-365a-5p
- hsa-miR-365b-5p
- hsa-miR-3664-5p
- hsa-miR-3672
- hsa-miR-3680-3p
- hsa-miR-3681-3p
- hsa-miR-4269
- hsa-miR-4270
- hsa-miR-4324
- hsa-miR-4433a-3p
- hsa-miR-4438
- hsa-miR-4439
- hsa-miR-4441
- hsa-miR-450b-5p
- hsa-miR-4511
- hsa-miR-4513
- hsa-miR-4522
- hsa-miR-4694-3p
- hsa-miR-4695-5p
- hsa-miR-4708-3p
- hsa-miR-4708-5p
- hsa-miR-4739
- hsa-miR-4756-5p
- hsa-miR-4757-5p
- hsa-miR-4770
- hsa-miR-4772-3p
- hsa-miR-4796-3p
- hsa-miR-507
- hsa-miR-5189-5p
- hsa-miR-518a-5p
- hsa-miR-519d-3p
- hsa-miR-520g-3p
- hsa-miR-520h
- hsa-miR-526b-3p
- hsa-miR-527
- hsa-miR-544b
- hsa-miR-548ah-5p
- hsa-miR-548aw
- hsa-miR-557
- hsa-miR-5585-3p
- hsa-miR-6088
- hsa-miR-612
- hsa-miR-615-5p
- hsa-miR-650
- hsa-miR-6500-3p
- hsa-miR-6510-3p
- hsa-miR-6511a-5p
- hsa-miR-660-3p
- hsa-miR-661
- hsa-miR-6715b-5p
- hsa-miR-6736-3p
- hsa-miR-6744-3p
- hsa-miR-6753-5p
- hsa-miR-6754-5p
- hsa-miR-6760-5p
- hsa-miR-6787-3p
- hsa-miR-6791-3p
- hsa-miR-6804-3p
- hsa-miR-6808-3p
- hsa-miR-6813-3p
- hsa-miR-6820-3p
- hsa-miR-6829-3p
- hsa-miR-6849-3p
- hsa-miR-6855-3p
- hsa-miR-6857-3p
- hsa-miR-6860
- hsa-miR-6864-3p
- hsa-miR-6869-5p
- hsa-miR-6878-3p
- hsa-miR-6888-3p
- hsa-miR-6890-3p
- hsa-miR-6890-5p
- hsa-miR-7-5p
- hsa-miR-7113-5p
- hsa-miR-7151-3p
- hsa-miR-758-3p
- hsa-miR-7704
- hsa-miR-8052
- hsa-miR-8055
- hsa-miR-873-3p
- hsa-miR-876-5p
- hsa-miR-93-5p
- hsa-miR-939-3p
- hsa-miR-943

microRNA set: phenanthrene-9,10-epoxide hydrolase activity (GO:0019119)
